NSD3 (Homo sapiens): relations recorded in MSigDB transcription factor motif sets

NSD3 has its expression controlled by ARNT; ATF3; CEBPB; CEBPG; CREB1; DDIT3; E2F1; EGR1; EGR2; EGR3; FOXA1; FOXA2; FOXC1; FOXF2; FOXJ1; FOXO1; FOXO3; FOXO4; FOXQ1; HOXA4; LEF1; MEIS1; MYC; NR3C1; RUNX1.
NSD3 has its expression controlled by SP1; SPZ1; SREBF1; STAT1; TFDP1; TP53.